Gene set: Hyperostosis
Species: Homo sapiens
Database: Enrichr library GeDiPNet 2023
Set type: genes associated with a disease
Resource: http://gedipnet.bicnirrh.res.in/

Genes (12):
GALNT3, GNAQ, LEMD3, LRP5, POLR3GL, PSMB8, PTEN, PTH, SLCO2A1, TGFB1, WAS, WIPF1
